# BIOCARTA_CTL_PATHWAY

Organism: Homo sapiens
Source: MSigDB 2026.2.Hs, BioCarta pathways

CTL mediated immune response against target cells. Cytotoxic T lymphocytes (CTLs), also known as killer T cells, provide a cell-mediated response to specific foreign antigens associated with cells. CTLs only respond to foreign antigen when it is presented bound to the MHC-1 expressed on the surface of all cells. CTLs do not respond to soluble antigen, but induce apoptosis in viral-infected cells and in cancer cells. When the complex of antigen bound to MHC-1 is bound to antigen-specific T cell receptor, the cytotoxic T cell induces apoptosis in the target cell primarily by two pathways, one involving perforin-mediated apoptosis and the other involving Fas/Fas-ligand interaction. When CTLs are activated by recognition of specific antigen on a cell, they release perforin proteins that integrate into the membrane of the target cell and organize to form a membrane pore. This allows the protease granzyme to enter the cell and activate the apoptotic caspase proteolytic cascade , and also allows other molecules to cross the cell membrane and trigger osmotic lysis of the membrane. The interaction of T-cell Fas ligand with the Fas receptor in the target cell can also activate the caspase cascade and other pathways involved in apoptosis. The interaction of a CTL with antigen-MHC I complex activates the CTL to proliferate and amplify the clone of T cells that respond to that antigen, amplifying the immune response against that specific antigen.

Members (13):
B2M, CD247, CD3D, CD3E, CD3G, FAS, FASLG, GZMB, HLA-A, ICAM1, ITGAL, ITGB2, PRF1
